GNE
Homo sapiens, miEAA, NPInter mature

microRNAs (27):
hsa-miR-1-3p, hsa-miR-1226-3p, hsa-miR-1305, hsa-miR-147a, hsa-miR-203a-3p, hsa-miR-206, hsa-miR-24-2-5p, hsa-miR-3157-5p, hsa-miR-3159, hsa-miR-377-3p, hsa-miR-409-3p, hsa-miR-4265, hsa-miR-4296, hsa-miR-4301, hsa-miR-4322, hsa-miR-4323, hsa-miR-509-3-5p, hsa-miR-509-3p, hsa-miR-541-3p, hsa-miR-545-3p, hsa-miR-573, hsa-miR-613, hsa-miR-619-3p, hsa-miR-644a, hsa-miR-651-5p,
hsa-miR-653-5p, hsa-miR-654-3p
